Proteasome
Caenorhabditis elegans, WormEnrichr library Pfam Domains 2019

Set type: genes whose proteins contain a domain or belong to a family

Genes (11):
pas-1, pas-2, pas-3, pas-4, pas-5, pas-6, pas-7, pbs-3, pbs-4, pbs-5, pbs-6
